microRNA set: SOX30
Species: Homo sapiens
Database: miEAA, miRTarBase mature

microRNAs (2):
- hsa-miR-3119
- hsa-miR-645
